copper chaperone activity
Drosophila melanogaster, Gene Ontology annotations

Directly binding to and delivering copper ions to a target protein.

Identifier: GO:0016531
Synonyms: copper carrier activity
Parent terms: is a metallochaperone activity
Child terms with annotated genes: superoxide dismutase copper chaperone activity (1)
Aspect: molecular function
Evidence codes: IBA biological aspect of ancestor; IEA electronic annotation; ISS sequence or structural similarity; TAS traceable author statement

Genes annotated directly (4):
- Atox1 (Antioxidant 1 copper chaperone): enables, IBA
- Cox11 (Cytochrome c oxidase copper chaperone COX11): enables, TAS PMID:28684721
- Cox17 (Cytochrome c oxidase copper chaperone COX17): enables, TAS PMID:28684721; IEA; ISS; IBA
- Scox (Synthesis of cytochrome c oxidase): enables, TAS PMID:25057436; TAS PMID:28684721; IEA

Further genes annotated to more specific terms (1):
Ccs
